Organism: Homo sapiens
Source: ChEA3 tissue library, lymphatic
Content: genes co-expressed with the factor in samples of this tissue

Co-expressed genes (300):
MTMR12, TLCD5, UFL1, TCAIM, PDCD6IPP1, HMGN2P46, IDE, RP11-463D19.2, TRMT10A, PALS1, SNTB2, HTR7P1, CYP2W1, CTB-134H23.2, ZNF229, ARMC3, ARSB, KRT42P, PLEKHA8, CACUL1, HECTD1, CCDC38, IGHVII-20-3, VN1R1, RP1-303A1.1,
PDE10A, CTD-2583A14.10, GAPDHP1, ZNF124, UTP15, DTD2, RP11-466F5.9, CDH15, SLC35F5, AMIGO3, AP3B2, RPS11P6, GPRASP2, KIAA1958, UFSP1, ZNF610, RPL12P8, STMND1, RP11-791G16.2, NBPF17P, CH17-296N19.1, ZIM3, KCTD20, TMEM33, AC012066.1,
U91328.2, PMS2P11, RP11-729L2.2, RP3-514P16.1, UBE2L5, ZNF286A, CLCN3, CTD-2192J16.24, RP4-791C19.1, DNAAF6, RP11-428G5.4, PANK3, PABPC1P10, XXBAC-B562F10.12, LURAP1, CNN3P1, REPS2, EIF2S3B, NCAPD2P1, SACS, SLC25A6P6, RP11-347H15.2, RPS7P14, TNPO1P1, PTGES3P3,
RP5-994D16.11, ZNF736P8Y, TRAF6P1, RP5-935K16.2, HNRNPA1P12, RP11-215G15.4, RP11-510I21.1, IGHV3OR16-12, INTS2, AC016716.1, RP11-142C4.5, AC020983.5, IGHV3-52, RP11-51L5.7, AC008268.2, SLC25A41, AP000721.4, DCBLD1, ZNF844, ATP6V1A, RP11-314A15.2, CXorf58, AC007041.2, SLC9D1, RP5-994D16.12,
AC019070.1, RP11-435F17.1, TAS2R64P, KLHDC10, ASZ1, CCDC77, RNF5P1, ZNF564, CH507-42P11.1, TMPRSS12, IGHV3-72, MSNP1, DDX10P2, FBXW4P1, HSFX1, FOCAD, SEC22C, TOR1AIP2, CDNF, FBXO45, RP11-680E19.1, ZFYVE16, SPRY3, GRK4, EFCAB10,
CLTC, RIMKLA, SERBP1P5, NRADDP, CTB-52I2.4, SYCP1, RP11-613M10.9, CYP51A1, DNAJC13, ZNF702P, KCNJ14, NRL, TOMM70, MID2, ZNF41, HEATR5A, BMP2, ZNF254, FAM27E3, VPS8, RNF39, DMRTC1, RP11-598P20.3, FRYL, RP11-340I6.6,
RPS10P3, FOXRED2, RPL21P122, CTD-2651B20.5, MAP1B, JPH4, CTC-359D24.3, CDC20P1, CCDC81, AC092933.4, ZNF101P2, DENND11, KRABD2, CHGB, MEGF11, PCARE, SPATA20P1, RP5-1028K7.3, AC018755.16, SLC22A23, CIMAP1A, TTC3P1, DMBT1L1, CA14, PIPSL,
IBTK, ZNF300, RRM2B, RP11-134E15.2, XPOT, YEATS2, FAM151B, RP11-574F21.3, RYK, SEL1L, BTBD1, KLB, AP002962.1, LRRC37A15P, TRIP11, PAFAH1B2, AFG1L, KCNJ5-AS1, TRIM32, DELEC1, STX3, RP11-15G8.1, MBOAT4, LRRC4, RP11-439M15.1,
CFAP92, HMGN2P15, RP11-231C18.3, SETD7, NUDT12, MFAP3, KCNN2, KLHL3, NRSN1, SPATA24, AL023806.1, KLHL5, PTCHD4, TMTC3, CILK1, BTRC, HACD3, SHROOM4, GOLGA8S, POFUT4, RPL23AP82, GAPDHP68, RAB3GAP1, NUDT9, CHRNE,
GRAMD4P3, DUOX2, ACER3, BNIP3P1, H4C16, IL5RA, BDP1, RP11-1348G14.1, UBE3C, RP11-210K20.6, ARHGEF12, GTF2H2B, FARP2, ABL2, CLCC1, MMP16, ZNF843, TNPO1, PRKAR2A, ELOCP33, QTRT2, CHMP4C, RHCE, EFCC1, SKINT1L,
RP5-1046G13.2, INKA2, BEND3, UGGT1, EXOC5, ITPRID2, TMED7, APC, GPR173, PIK3R4, SLC2A12, ZNF772, PLPP2, MAGED4, FAM86B1, JKAMP, LRP6, ABHD5, VSIG10, PIK3C2A, IGHV4-28, TVP23C-CDRT4, LRRC58, DNAAF5, SLC2A3P1,
LARS2, PIGN, HBS1L, TRIQK, CHRNA2, GCNT2, RTCA, IGHV4-59, FAR2P2, UTP20, ADGRD2, GRB10, ZYG11B, OPA1, RANBP17, SLC12A2, RP11-365D23.4, SYTL4, GNS, FLT1, LRFN4, SUMF1, BNIP3L, CLOCK, TM4SF18

Transcription factor: ZNF625 (zinc finger protein 625)
